Structure: anterior neural keel
Species: Danio rerio
Database: Alliance of Genome Resources curated wild-type expression
Description: Rostral portion of the neural keel.  Develops into the anterior neural rod.
Identifier: ZFA:0007024
Parent terms: is a anatomical entity; is a portion of tissue; part of neural keel
Child terms with annotated genes: optic primordium (110); midbrain neural keel (156); forebrain neural keel (116); forebrain midbrain boundary neural keel (3)
Aspect: zebrafish anatomy

Genes expressed here (38):
- noto (notochord homeobox): (Segmentation:1-4 somites, RNA in situ) PMID:17996054
- ncam1a (neural cell adhesion molecule 1a): (Segmentation:1-4 somites, RNA in situ) PMID:11461158
- zic1 (zic family member 1 (odd-paired homolog, Drosophila)): (Gastrula:Bud, RNA in situ) PMID:38378191; (Segmentation:1-4 somites, RNA in situ) PMID:38378191
- neurog1 (neurogenin 1): (Segmentation:1-4 somites, RNA in situ) PMID:38378191
- zic2b (zic family member 2 (odd-paired homolog, Drosophila) b): (Segmentation:1-4 somites, RNA in situ) PMID:23665173
- cdh2 (cadherin 2, type 1, N-cadherin (neuronal)): (Segmentation:1-4 somites, RNA in situ) PMID:18045497
- gli1 (GLI family zinc finger 1): (Segmentation:1-4 somites, RNA in situ) PMID:12620981
- sfrp1a (secreted frizzled-related protein 1a): (Gastrula:Bud, RNA in situ) PMID:38378191; (Segmentation:1-4 somites, RNA in situ) PMID:38378191
- pcdh19 (protocadherin 19): (Segmentation:1-4 somites, RNA in situ) PMID:19615992
- LOC101883808 (kelch domain-containing protein 1): (Gastrula:Bud, RNA in situ) PMID:33820883
- sema6a (sema domain, transmembrane domain (TM), and cytoplasmic domain, (semaphorin) 6A): (Segmentation:1-4 somites, RNA in situ) PMID:24917502
- dla (deltaA): (Segmentation:1-4 somites, RNA in situ) PMID:19553285
- pax6a (paired box 6a): (Segmentation:1-4 somites, RNA in situ) PMID:12947416; (Segmentation:1-4 somites, immunohistochemistry)
- alcamb (activated leukocyte cell adhesion molecule b): (Segmentation:1-4 somites, RNA in situ) PMID:40607263
- lfng (LFNG O-fucosylpeptide 3-beta-N-acetylglucosaminyltransferase): (Segmentation:1-4 somites, RNA in situ) PMID:19553285
- pitx3 (paired-like homeodomain 3): (Gastrula:Bud, RNA in situ) PMID:25489906; (Segmentation:1-4 somites, RNA in situ) PMID:25489906
- znf703 (zinc finger protein 703): (Segmentation:1-4 somites, RNA in situ) PMID:26327644
- zic2a (zic family member 2 (odd-paired homolog, Drosophila), a): (Segmentation:1-4 somites, RNA in situ) PMID:23665173; (Segmentation:1-4 somites, RNA in situ) PMID:40607263
- pax2a (paired box 2a): (Gastrula:Bud, RNA in situ) PMID:21360790
- fgf8a (fibroblast growth factor 8a): (Segmentation:1-4 somites, RNA in situ) PMID:38378191
- nkx2.2a (NK2 homeobox 2a): (Segmentation:1-4 somites, RNA in situ) PMID:7600991; (Gastrula:Bud, RNA in situ) PMID:7600991
- emx3 (empty spiracles homeobox 3): (Gastrula:Bud, RNA in situ) PMID:23079599; (Gastrula:Bud, RNA in situ) PMID:30777146; 3 more
- nr2f2 (nuclear receptor subfamily 2, group F, member 2): (Segmentation:1-4 somites, RNA in situ) PMID:22836912
- neo1a (neogenin 1a): (Gastrula:Bud, RNA in situ) PMID:12351191
- six3b (SIX homeobox 3b): (Segmentation:1-4 somites, RNA in situ) PMID:38378191; (Gastrula:Bud, RNA in situ) PMID:38378191
- tcf7l2 (transcription factor 7 like 2): (Segmentation:1-4 somites, RNA in situ) PMID:12204269
- six3a (SIX homeobox 3a): (Segmentation:1-4 somites, RNA in situ) PMID:12947416
- twist1a (twist family bHLH transcription factor 1a): (Segmentation:1-4 somites, RNA in situ) PMID:17685477
- lmo4la (LIM domain only 4-like a): (Segmentation:1-4 somites, RNA in situ) PMID:14516683
- foxg1a (forkhead box G1a): (Gastrula:Bud, RNA in situ) PMID:23079599; (Segmentation:1-4 somites, RNA in situ) PMID:40607263; 1 more
- sfrp5 (secreted frizzled-related protein 5): (Segmentation:26+ somites, RNA in situ) PMID:23638093; (Segmentation:1-4 somites, RNA in situ) PMID:23638093; 4 more
- epha4a (eph receptor A4a): (Segmentation:1-4 somites, RNA in situ) PMID:24026122
- syne2b (spectrin repeat containing, nuclear envelope 2b): (Segmentation:1-4 somites, RNA in situ) PMID:34222245
- tjp1a (tight junction protein 1a): (Segmentation:1-4 somites, immunohistochemistry) PMID:22466506
- mmp15b (matrix metallopeptidase 15b): (Segmentation:1-4 somites, RNA in situ) PMID:22684036
- shha (sonic hedgehog signaling molecule a): (Gastrula:Bud, RNA in situ) PMID:25489906; (Gastrula:Bud, RNA in situ) PMID:8269519
- tbx2b (T-box transcription factor 2b): (Gastrula:Bud, RNA in situ) PMID:10331981
- dmrta2 (DMRT like family A2): (Segmentation:1-4 somites, RNA in situ) PMID:25489906; (Gastrula:Bud, RNA in situ) PMID:25489906

Further genes annotated to more specific terms (271):
ackr3b adamts18 alpl amotl2a arhgap32b arhgef2a arl4cb arr3b arxa aspnat atic auts2a auts2b axin2 b3gnt7 bckdk bicra bmpr1ba boc calm1a cbsb cdc25b cdon cdx1b celsr1a
chrd chst15a chsy1 cited2 cldn5a clic4 cnp col15a1b col18a1a csrnp1b csrp1a cxcr4a cxcr4b cyp26a1 dact1 dbx1a dclk2a dlst dmbx1a dmbx1b dnmt3bb.1 dre-mir-462 dtl dusp1 ebf2
efna5a efna5b efnb2a efnb3b eif4ebp3l elavl3 emilin1a emx1 en2a eomesa epha7 ephb3a ephb4a ephb4b etv5b exoc6 ext1a fabp4a fam43a fbrsl1 fgf3 fgfr1a fgfr1b fgfrl1a flrt3
fnbp1l foxb1a foxe3 foxn4 fscn1a fsta ftsj3 fzd8a fzd8b gars1 gfap gja1b gli2a gpt2 greb1 gsc gspt1 her4.1 her4.2 her4.5 her5 her8a hes1 hes3 hes4
hesx1 hif1an hs6st3b hspd1 id2a ier5l il17rd im:7137339 im:7142667 im:7155004 im:7159260 insm1b irf2bp2a irx1a irx1b irx3a irx3b irx4a irx5a irx7 jag2b kirrel1a kyat3.2 ldlrap1a lft1
lhx1b lhx2b lhx9 lima1a lin28ab lman1 lrrtm1 mab21l1 mab21l2 mbd3b mdkb meis1b meis2a meis2b met mn1b morc3b mpped2 msh6 msx1a mthfd1b mtmr8 mych nav2b ndr2
nherf1a nkx2.4b nr2f1a nr2f1b nr2f5 nr2f6b nrp2b otpb otx1 otx2a otx2b pald1a pard6gb pax3a pax6b pcdh18a pdgfaa pdgfbb pid1 pik3ip1 plekhg4 pmpca pou3f2b pou5f3 ppp1r3ca
pprc1 prdm12b prickle1b prickle2b prkcba ptch2 ptgdsb.2 rab11fip4a ralbp1 rarab rassf8b rax rgcc rgmd rhbdl3 rnd1b rnd3a rorab rrp36 rspo3 rx1 rx2 sall4 sb:cb11 sb:cb306
sb:cb571 sb:cb592 sb:cb793 sb:cb846 sb:eu383 sb:eu956 scpep1 sema3fb sema6d serinc5 setd6 sh3bp4a shisa2a si:ch211-153b23.5 si:ch211-170d8.2 si:ch73-364h19.1 si:dkey-239d21.1 sipa1l1 skida1 slc12a4 slc25a12 slc2a8 smad1 sox11a sox13
sox1a sox1b sox2 sox21a sox3 sox5 sox9a sox9b sp7 sp8a sp8b spry4 st8sia2 stk40 stm stmn4 stox1 stra6 swap70b tacc2 tcf7l1a tead3a tfb2m tiparp tlr4bb
tpbg1b traf4a tshz3b uacab vax1 vcana vim vox wls wnk1b wnt1 wnt3a wnt4 zbtb16a zbtb16b zfhx4 zfp36l1a zgc:172136 zic3 zic4 znf503
